Gene list: CPS1
Species: Homo sapiens
Database: Harmonizome dataset NURSA Protein-Protein Interactions
Description: carbamoyl-phosphate synthase 1, mitochondrial. The mitochondrial enzyme encoded by this gene catalyzes synthesis of carbamoyl phosphate from ammonia and bicarbonate. This reaction is the first committed step of the urea cycle, which is important in the removal of excess urea from cells. The encoded protein may also represent a core mitochondrial nucleoid protein. Three transcript variants encoding different isoforms have been found for this gene. The shortest isoform may not be localized to the mitochondrion. Mutations in this gene have been associated with carbamoyl phosphate synthetase deficiency, susceptibility to persistent pulmonary hypertension, and susceptibility to venoocclusive disease after bone marrow transplantation.[provided by RefSeq, May 2010] (NCBI Entrez Gene Database, 1373)
Link: http://www.ncbi.nlm.nih.gov/gene/1373
Set type: interacting protein
Association: protein-protein associations by co-occurrence of proteins in complexes recovered using IP-MS
Measurement: protein complex by immuno-precipitation followed by mass spectrometry

Genes (2):
ATP5F1B ATP5F1A
